# GO0007159 leukocyte cell cell adhesion

Organism: Rattus norvegicus
Source: miEAA, miRWalk GO mature

microRNAs (3):
- rno-miR-124-3p
- rno-miR-29b-3p
- rno-miR-494-3p
